GO term: 3-hydroxyphenyl propanoate transport
Species: Pseudomonas aeruginosa PAO1
Database: Gene Ontology annotations
Description: The directed movement of 3-hydroxyphenyl propanoate into, out of or within a cell, or between cells, by means of some agent such as a transporter or pore.
Identifier: GO:0015731
Synonyms: 3-hydroxyphenyl propionate transport
Parent terms: is a organic hydroxy compound transport
Aspect: biological process
Evidence codes: IEA electronic annotation

Genes annotated directly (1):
- mucK (cis,cis-muconate transporter MucK): involved in, IEA
